Voltage-gated calcium channel accessory subunits (CACN-AC)
Drosophila melanogaster, FlyBase gene groups

Identifier: FBgg0001889
Parent terms: subgroup of Voltage-gated calcium channel subunits (CACN-SU)

Members (5):
- stj (straightjacket)
- CG16868 (uncharacterized protein)
- Ca-Ma2d (Ca[2+] channel Muscle-specific alpha2/delta subunit)
- Ca-beta (Ca2+-channel-protein-beta-subunit)
- stol (stolid)
